# narcolepsy

Organism: Homo sapiens
Source: DISEASES (Jensen lab), knowledge channel; confidence from 1 to 5

A sleep disorder that involves an excessive urge to sleep at inappropriate times, such as while at work.

Genes annotated directly: confidence 5, MedlinePlus (8):
- CHKB (choline kinase beta)
- CPT1B (carnitine palmitoyltransferase 1B)
- HLA-DQA1 (major histocompatibility complex, class II, DQ alpha 1)
- HLA-DQB1 (major histocompatibility complex, class II, DQ beta 1)
- HLA-DRB1 (major histocompatibility complex, class II, DR beta 1)
- P2RY11 (purinergic receptor P2Y11)
- TNF (tumor necrosis factor)
- TNFRSF1B (TNF receptor superfamily member 1B)

Identifier: DOID:8986
Synonyms: Gelineau's Syndrome; Gelineau's syndromes; Gelineau Syndrome; Narcoleptic Syndrome; Narcoleptic Syndromes; paroxysmal sleep
Parent terms: is a recurrent hypersomnia
